Bardet-Biedl syndrome 13
Homo sapiens, GenCC gene-disease validity submissions

Identifier: MONDO:0014441

Genes (1):
- MKS1 (MKS transition zone complex subunit 1): strong (autosomal recessive, Genomics England PanelApp); limited (unknown, Labcorp Genetics (formerly Invitae)) PMID:18327255 PMID:22353939; definitive (autosomal recessive, G2P) PMID:16415886 PMID:17377820
